NNMT (Homo sapiens): relations recorded in curated interaction databases

NNMT interacts with ADK (BioGRID) [PMID 26344197]; APP (BioGRID) [PMID 21832049]; ATF6 (IntAct/BioGRID) [PMID 21988832]; ATG16L1 (BioGRID) [PMID 37689310]; BMF (BioGRID) [PMID 21988832]; BRD4 (BioGRID) [PMID 32416067]; CDC73 (BioGRID) [PMID 27462432]; CRYZ (BioGRID) [PMID 26344197]; GLOD4 (BioGRID) [PMID 26344197]; HSPA1A (BioGRID) [PMID 32687490]; HSPA1B (BioGRID) [PMID 32687490]; HSPA7 (BioGRID) [PMID 32687490]; HSPA8 (BioGRID) [PMID 32687490]; MYO10 (BioGRID) [PMID 36861887]; PML (BioGRID) [PMID 34795231].